DNA biosynthetic process
Caenorhabditis elegans, Gene Ontology annotations

The biosynthetic process resulting in the formation of DNA.

Identifier: GO:0071897
Synonyms: DNA anabolism; DNA biosynthesis; DNA formation; DNA synthesis
Parent terms: is a DNA metabolic process; is a nucleic acid biosynthetic process
Child terms with annotated genes: DNA synthesis involved in DNA repair (1); RNA-templated DNA biosynthetic process (8); DNA synthesis involved in DNA replication (8)
Aspect: biological process
Evidence codes: IEA electronic annotation

Genes annotated directly: involved in, IEA (8):
- C25F9.2 (DNA-directed DNA polymerase)
- lig-1 (DNA ligase 1)
- pola-1 (DNA polymerase)
- pold-1 (DNA polymerase delta catalytic subunit)
- pold-2 (putative DNA polymerase delta small subunit)
- pole-1 (DNA polymerase epsilon catalytic subunit)
- polg-1 (DNA-directed DNA polymerase)
- polq-1 (DNA polymerase theta)

Further genes annotated to more specific terms (17):
R03H10.6, R04F11.3, R03H10.7, rad-50, pcn-1, polk-1, garr-1, mrt-2, rev-3, polh-1, pole-2, rpa-1, dvc-1, rev-1, mrt-1, trt-1, tag-307
